Organism: Homo sapiens
Source: ChEA3, GTEx co-expression library
Content: the 300 genes whose expression follows the factor's most closely across GTEx samples

Co-expressed genes (300):
MAMDC2, TNS2, LIMS2, ARHGAP10, TACC1, KANK2, STON1, ANKS1A, RBPMS, ANTXR2, PALLD, SORBS1, CALCOCO2, RAI2, PGM5, RRAS, SAMHD1, PDZRN3, FERMT2, DHX35, SETD1B, SMTN, ANGPTL1, PARVA, ITGA1,
TCEAL4, TGFB1I1, PRDM11, WWTR1, LMOD1, ADH5, NRP2, CACNA1H, PPP1R12A, LAMA2, CAB39L, SRF, TPM1, NID1, ZHX3, EPHA7, ILK, CALD1, SYNM, KCNMB1, AASS, DMPK, TGFBR3, LPP, ADD1,
PDZRN4, LCN6, PPP1CB, PPP1R12B, VCL, EML1, TLN1, ITGA7, SELENOM, MYO1C, SCMH1, SUN2, MYLK, HAND2, CACNB2, TCEAL1, TEAD2, MYL6, TNFSF12, TTC23, GPC4, PPP1R12C, ARHGEF26, HSPG2, PIK3R1,
KLF15, DCHS1, SOX13, TNS1, DVL3, CACNA1C, PRICKLE2, DORIP1, TOR1AIP1, ZBTB8A, ABL1, MXRA7, NT5DC3, MRGPRF, RBPMS2, DENND6A, COL4A6, SLC12A4, SYDE1, CAVIN2, LAMB2, KLF9, LINC01695, CARNMT1, MSRB3,
SH3D19, RAP1A, FOXF2, NIBAN1, GJC1, CAVIN1, SLMAP, FBXL7, FOXP1, SEMA3A, COL4A5, TRIOBP, MYL9, CTF1, FOXF1, CCDC69, JPH2, TMEM204, PTBP2, EHD2, MYH11, TEAD3, FAM20B, ARHGEF25, SYDE2,
CRTC3, MYOCD, DIXDC1, CSRP1, PRUNE2, HAND2-AS1, ARHGEF17, NTN1, BMPR1A, ADCY5, FENDRR, CSPG4, NFATC4, TNRC18, CBY1, SMC2-DT, SCUBE1, KLHL42, TMEM109, HOXB3, TACR2, ZKSCAN8, NEK9, ADAMTS9-AS2, ADHFE1,
RARB, TSPAN18, OSBPL5, TMTC1, ADGRD1, PODN, CD81, STX2, SPOP, ATP8B2, MEIS1, COL4A2, KLHL23, CNN1, KIF7, EOGT, CBX7, NKD1, ROR2, NEURL1B, LINC01987, TRPC1, MAOA, MAPK6, INPP5A,
PLA2G2C, MRGPRF-AS1, STXBP4, SSBP2, CNTNAP3B, TIMP3, SCN7A, MARVELD1, ADARB1, LRCH2, FKBP5, LZTS2, SPEG, KCNQ4, PYGB, CALCOCO1, GTF2IRD2B, ZBTB16, CZIB, IRAG1, TBC1D1, TTC28, CC2D2A, SIX5, CHRDL1,
PDLIM7, PDE3A, MAF1, DMWD, AKT3, TPCN2, HOXB4, PAFAH1B3, CAV1, LEO1, GRK5, USHBP1, TCF7L1, ZBTB33, GPR17, DIP2C, PKIG, PARD3B, AOC3, FGFR1, BLOC1S2, ABCA6, CRTAP, DDX41, SEMA4C,
DENND2B, ADAMTSL4, DPYSL3, SEC22C, STON1-GTF2A1L, EVA1C, LCN10, ADAMTS9-AS1, CHMP3, PLEKHO1, INPPL1, LINC02268, CYP4B1, INPP5B, SLC29A1, LAMA5, PCSK7, PDE5A, ARHGAP6, RNF150, MAGI2-AS3, S1PR3, BTC, RD3, BMP3,
HOXA2, CCDC50, PHF2, ARPC5L, REM1, LIFR, EIPR1, ESYT2, C6orf89, A4GALT, THUMPD1, ROCK1, RIPOR1, SEMA3E, DIO3OS, NFIA, SESTD1, KCNMA1, RAMP2-AS1, ADPRS, A2M-AS1, ACTN1, TOB2, NSMCE4A, SMAD4,
WWC3, STARD9, TSC22D3, STYXL1, TMEM33, VEZF1, RRP1, UBE2Q2, HOXA3, MPHOSPH8, HDAC7, HECTD2, NKX6-1, PTRHD1, CLIC4, GFOD3P, JPT1, LINC01278, UCHL3, SRSF9, HIPK3, RAB34, RBMS3, TSHZ3, LSM11

Transcription factor: HIF3A (hypoxia inducible factor 3 subunit alpha)
